GO term: protein homooligomerization
Species: Candida parapsilosis CDC317
Database: Gene Ontology annotations
Description: The process of creating protein oligomers, compounds composed of a small number, usually between three and ten, of identical component monomers. Oligomers may be formed by the polymerization of a number of monomers or the depolymerization of a large protein polymer.
Identifier: GO:0051260
Synonyms: protein homooligomer assembly; protein homooligomer biosynthesis; protein homooligomer biosynthetic process; protein homooligomer formation
Parent terms: is a protein complex oligomerization
Aspect: biological process
Evidence codes: IEA electronic annotation

Genes annotated directly (1):
- CPAR2_400170 (uncharacterized protein): acts upstream of or within, IEA
